# Alexander Disease

Organism: Homo sapiens
Source: Enrichr library DisGeNET
Set type: genes associated with a disease
Resource: https://www.disgenet.org

Genes (17):
- CASP3 (caspase 3)
- COL4A1 (collagen type IV alpha 1 chain)
- CRYAB (crystallin alpha B)
- DES (desmin)
- GABPA (GA binding protein transcription factor subunit alpha)
- GFAP (glial fibrillary acidic protein)
- HSPB1 (heat shock protein family B (small) member 1)
- HSPB2 (heat shock protein family B (small) member 2)
- HSPB3 (heat shock protein family B (small) member 3)
- KRT8 (keratin 8)
- MAPK14 (mitogen-activated protein kinase 14)
- MTOR (mechanistic target of rapamycin kinase)
- NFE2L2 (NFE2 like bZIP transcription factor 2)
- PLEC (plectin)
- SLC1A2 (solute carrier family 1 member 2)
- TARDBP (TAR DNA binding protein)
- WDHD1 (WD repeat and HMG-box DNA binding protein 1)
